Lepisosteus osseus: curated Gene Ontology annotations
Source: UniProt-GOA
Evidence codes: IDA direct assay; ISS sequence or structural similarity

extracellular region (cellular component, GO:0005576)
- pomc (Pro-opiomelanocortin): located in, ISS
- P84774 ([Trp5]-bradykinin): located in, IDA PMID:7651903

negative regulation of smooth muscle contraction (biological process, GO:0045986)
- P84774: involved in, ISS

positive regulation of smooth muscle contraction (biological process, GO:0045987)
- P84774: involved in, ISS
